# Tilfrinib

Organism: Homo sapiens
Source: Probes & Drugs

Targets (8):
- ACVR1 (activin A receptor type 1): biochemical pActivity 6.66
- SRC (SRC proto-oncogene, non-receptor tyrosine kinase): biochemical pActivity 5.52
- AURKA (aurora kinase A): biochemical pActivity 6.6
- ALK (ALK receptor tyrosine kinase): biochemical pActivity 6.16
- AURKC (aurora kinase C): biochemical pActivity 6.59
- EGFR (epidermal growth factor receptor): biochemical pActivity 6.57
- PTK6 (protein tyrosine kinase 6): biochemical pActivity 8.5; cellular pActivity 8.49
- ERBB2 (erb-b2 receptor tyrosine kinase 2): cellular pActivity 5.89
